Compound: MIRTAZAPINE
Species: Homo sapiens
Database: DGIdb

Targets (16):
- TPH2 (tryptophan hydroxylase 2): PharmGKB
- CYP2C9 (cytochrome P450 family 2 subfamily C member 9): DTC
- SLC2A4 (solute carrier family 2 member 4): NCI
- SH2B1 (SH2B adaptor protein 1): PharmGKB
- ADRA2B (adrenoceptor alpha 2B): inhibitor; ChEMBL, GuideToPharmacology
- HTR2C (5-hydroxytryptamine receptor 2C): inhibitor; ChEMBL, GuideToPharmacology, TEND, TTD
- CYP2D6 (cytochrome P450 family 2 subfamily D member 6 (gene/pseudogene)): DTC
- ADRA2C (adrenoceptor alpha 2C): inhibitor; ChEMBL, GuideToPharmacology
- HTR3A (5-hydroxytryptamine receptor 3A): TEND, TdgClinicalTrial
- ADRA2A (adrenoceptor alpha 2A): inhibitor; ChEMBL, GuideToPharmacology, TEND, TdgClinicalTrial
- LEP (leptin): NCI
- RABEP1 (rabaptin, RAB GTPase binding effector protein 1): PharmGKB
- HTR2A (5-hydroxytryptamine receptor 2A): inhibitor; ChEMBL, GuideToPharmacology, TEND, TdgClinicalTrial
- CYP2C19 (cytochrome P450 family 2 subfamily C member 19): DTC
- HTR1A (5-hydroxytryptamine receptor 1A): TEND
- GAL (galanin and GMAP prepropeptide): PharmGKB
